Organism: Homo sapiens
Source: Harmonizome dataset DISEASES Text-mining Gene-Disease Association Evidence Scores
Set type: disease
Association: gene-disease associations from automated text-mining of biomedical literature
Measurement: association by text-mining

Genes (17):
ADRA1B, ADRA1A, ZNF135, DCC, PLAU, PIDD1, MGP, MKI67, C3, CTSB, PTHLH, TP53, CHGA, MSH2, SYP, MLH1, SRC

Gene set: ureter carcinoma
An ureter cancer that is located_in the ureter. (Human Disease Ontology, DOID_4939)
